positive regulation of granulocyte chemotaxis
Rattus norvegicus, Gene Ontology annotations

Any process that increases the rate, frequency or extent of granulocyte chemotaxis. Granulocyte chemotaxis is the movement of a granulocyte in response to an external stimulus.

Identifier: GO:0071624
Parent terms: is a positive regulation of leukocyte chemotaxis; is a regulation of granulocyte chemotaxis
Regulates: positively regulates granulocyte chemotaxis
Child terms with annotated genes: positive regulation of neutrophil chemotaxis (30); positive regulation of eosinophil chemotaxis (2)
Aspect: biological process
Evidence codes: IDA direct assay; IEA electronic annotation; ISO sequence orthology

Genes annotated directly (2):
- S100a14 (S100 calcium binding protein A14): involved in, IEA; ISO
- Ppbp (pro-platelet basic protein): involved in, IDA PMID:15016410

Further genes annotated to more specific terms (31):
Il1b Thbs4 Dnm1l Cxcr2 Il23a Ccr7 C5ar1 Nckap1l Perp Rac2 Ripor2 Dapk2 Mospd2 Xcl1 C3ar1 Tirap Ccl21 Dysf Mcu Cd74 Edn1 Myo1f Sell Rac1 Ccl19
Mdk Lbp Ednra Il4 C1qbp Camk1d
